Organism: Rattus norvegicus
Source: Rat Genome Database disease ontology annotations
Evidence codes: ISO sequence orthology

Genes annotated directly (1):
- Snapin (SNAP-associated protein): ISO from OMIM; ISO from ClinVar PMID:25741868

Disease: neurodevelopmental disorder with structural brain abnormalities and craniofacial abnormalities
A congenital nervous system abnormality characterized by ventriculomegaly, cerebellar hypoplasia, corpus callosum agenesis, abnormal head size, and abnormal craniofacial and skeletal defects including bilateral clubfeet that has material basis in homozygous mutation in the SNAPIN gene on chromosome 1q21.
Identifier: DOID:0070714
Synonyms: NEDBAC
Parent terms: is a autosomal recessive disease; is a congenital nervous system abnormality
